transepithelial ammonium transport
Mus musculus, Gene Ontology annotations

The directed movement of ammonium ions from one side of an epithelium to the other.

Identifier: GO:0070634
Parent terms: is a transepithelial transport; is a nitrogen compound transport
Aspect: biological process
Evidence codes: IEA electronic annotation; IMP mutant phenotype; ISO sequence orthology; ISS sequence or structural similarity

Genes annotated directly (5):
- Slc12a1 (solute carrier family 12, member 1): involved in, ISS
- Rhbg (Rh family B glycoprotein): involved in, IEA; ISO
- Rhcg (Rh family C glycoprotein): involved in, IEA; ISO
- Slc9a4 (solute carrier family 9 (sodium/hydrogen exchanger), member 4): involved in, IMP PMID:20484819
- Slc12a2 (solute carrier family 12, member 2): involved in, ISO
